Organism: Mus musculus
Source: MSigDB 2026.2.Mm, Mammalian Phenotype Ontology

Members (60):
- Ap3b1 (adaptor-related protein complex 3, beta 1 subunit)
- Ap3d1 (adaptor-related protein complex 3, delta 1 subunit)
- Arcn1 (archain 1)
- Atp7a (ATPase, copper transporting, alpha polypeptide)
- Atp7b (ATPase, copper transporting, beta polypeptide)
- Bace2 (beta-site APP-cleaving enzyme 2)
- Bcl2 (B cell leukemia/lymphoma 2)
- Bloc1s3 (biogenesis of lysosomal organelles complex-1, subunit 3)
- Bloc1s4 (biogenesis of lysosomal organelles complex-1, subunit 4, cappuccino)
- Bloc1s5 (biogenesis of lysosomal organelles complex-1, subunit 5, muted)
- Bloc1s6 (biogenesis of lysosomal organelles complex-1, subunit 6, pallidin)
- Cidea (cell death-inducing DNA fragmentation factor, alpha subunit-like effector A)
- Corin (corin, serine peptidase)
- Dct (dopachrome tautomerase)
- Dock7 (dedicator of cytokinesis 7)
- Dtnbp1 (dystrobrevin binding protein 1)
- Eed (embryonic ectoderm development)
- Fig4 (FIG4 phosphoinositide 5-phosphatase)
- Fzd4 (frizzled class receptor 4)
- Ggt1 (gamma-glutamyltransferase 1)
- Hps1 (HPS1, biogenesis of lysosomal organelles complex 3 subunit 1)
- Hps3 (HPS3, biogenesis of lysosomal organelles complex 2 subunit 1)
- Hps4 (HPS4, biogenesis of lysosomal organelles complex 3 subunit 2)
- Hps5 (HPS5, biogenesis of lysosomal organelles complex 2 subunit 2)
- Hps6 (HPS6, biogenesis of lysosomal organelles complex 2 subunit 3)
- Kit (Kit proto-oncogene receptor tyrosine kinase)
- Kitl (kit ligand)
- Krt4 (keratin 4)
- Lyst (lysosomal trafficking regulator)
- Mcoln3 (mucolipin 3)
- Mfsd12 (major facilitator superfamily domain containing 12)
- Mitf (melanogenesis associated transcription factor)
- Mkln1 (muskelin 1, intracellular mediator containing kelch motifs)
- Mlana (melan-A)
- Mlph (melanophilin)
- Myo5a (myosin VA)
- Oca2 (oculocutaneous albinism II)
- Pah (phenylalanine hydroxylase)
- Pax3 (paired box 3)
- Pmel (premelanosome protein)
- Pomc (pro-opiomelanocortin-alpha)
- Pts (6-pyruvoyl-tetrahydropterin synthase)
- Rab27a (RAB27A, member RAS oncogene family)
- Rab38 (RAB38, member RAS oncogene family)
- Rabggta (Rab geranylgeranyl transferase, a subunit)
- Rxra (retinoid X receptor alpha)
- Slc45a2 (solute carrier family 45, member 2)
- Slc7a11 (solute carrier family 7 (cationic amino acid transporter, y+ system), member 11)
- Snai2 (snail family zinc finger 2)
- Sox10 (SRY (sex determining region Y)-box 10)
- Sox2 (SRY (sex determining region Y)-box 2)
- Spag9 (sperm associated antigen 9)
- Src (src proto-oncogene, non-receptor tyrosine kinase)
- Szt2 (SZT2 subunit of KICSTOR complex)
- Tpcn2 (two pore segment channel 2)
- Tyr (tyrosinase)
- Tyrp1 (tyrosinase-related protein 1)
- Vac14 (Vac14 homolog (S. cerevisiae))
- Vps33a (VPS33A CORVET/HOPS core subunit)
- Zeb1 (zinc finger E-box binding homeobox 1)

Set: MP_DILUTED_COAT_COLOR
a coat color that appears lighter in intensity or paler than normal
Exact source: MP:0000371
